Organism: Arabidopsis thaliana
Source: Gene Ontology annotations
Aspect: biological process
Evidence codes: IBA biological aspect of ancestor; IMP mutant phenotype

Genes annotated directly (3):
- MYB36 (myb domain protein 36): involved in, IMP PMID:26124109
- CBL10 (calcineurin B-like protein 10): acts upstream of or within, IMP PMID:17825054
- AT3G15380 (Plasma-membrane choline transporter family protein): involved in, IMP PMID:29284002

Genes annotated directly: involved in, IBA (7):
AT3G06450 AT3G62270 AT4G32510 AT5G25430 BOR1 BOR4 BOR5

Further genes annotated to more specific terms (281):
GLR3.5, AT4G14230, SLAH3, AT5G66650, GLR2, IREG2, CCH, AT4G14240, ECA4, CHX6A, CIPK25, AT5G06410, TDT, TMN7, CNGC4, TIL, NHX5, VIT1, CNGC9, AL6, AT5G52790, FRO4, ABCI11, AT1G76800, ATCHX5,
AT3G12030, AT4G33700, AT3G25910, FRO6, CHX15, SLAH4, AT1G20110, CHX18, HMA2, PYE, KEA2, FH, PEN3, CHX9, ATCHX1, CNGC8, AT3G09470, CHX19, NRAMP5, NEET, NHX3, AT5G42610, GLR2.4, VHA-A1, OZS1,
EIN2, AT5G49945, CAX3, CCS, HA7, PLC9, GLR2.6, AT4G11730, AT4G36820, FRO2, ACA10, bHLH11, CHX23, CNGC17, MT3, NRAMP4, GLR5, GLR3.4, AT1G07030, AT1G21140, AHA10, NRAMP2, BHLH100, ACA4, SKOR,
COX19-1, GLR2.3, AT3G28710, PAA1, RAB28, FRO1, CHX17, AT3G25190, CHX20, IAR1, AT1G09575, HMA4, FRO5, bHLH104, HA1, AT1G20770, GLR2.7, ATCHX8, AT1G53210, ILR3, FER1, AT2G34030, AT2G23790, AT5G53260, AT4G31040,
GLR3.3, ZIF1, SOS1, CNGC12, CHX11, CHX27, FRO7, AT5G53270, cemA, GLR1.3, BHLH101, NAKR1, NRT1.5, BTS, bHLH121, CAX6, PAA2, AT3G42050, AT1G64150, CHX3, MGT10, CNGC15, DRT112, HA8, AT4G32060,
NHX4, ABCB23, HMA1, HA11, KEA1, AT3G43630, AT1G03270, GLR2.5, ACA8, GLR2.2, AT5G09830, GRXS17, VAB3, CNGC18, CNGC6, NRAMP3, CHX26, CIPK9, CHX16, AT5G27980, AT1G68650, AT4G31200, CRY2, ABCB25, AT4G27850,
bHLH34, DND1, RAN1, GLR3.6, PSY1R, AT3G13440, ECA1, TPST, IREG3, FRO3, HA6, CNGC14, MTP11, bHLH115, ABCI8, ABCI10, CNGC11, AT2G34020, GLR1.1, AT3G12100, ATCHX7, HCC2, HA5, CNGC19, PDF1.5,
FRD3, FER2, SKD1, CAX2, ATCHX13, ECA3, CHX21, ZAT, PAT2, AT1G74770, FER3, ISU1, GLUR2, NRAMP6, HA4, HA3, KCO1, GSO1, ISU3, AT5G06660, NHX1, SPL7, ACA11, HA2, CAX9,
CHX12, NHX8, emb1579, NRAMP1, FRO8, AT1G18910, FER4, CHX14, GLR1.4, PDR2, chx28, ABCC5, CNGC13, CBL3, AT3G28715, SRF3, GLR2.9, CAX5, CAX1, AT4G13590, VAB2, bHLH39, ECA2, OPT3, CHX25,
HA9, VHA-A2, SOS3, AT1G78310, NHX6, SLAH2, CHX6B, AT1G51610, NHX2, ZF14, ISU2, TIC21, AT1G47330, CHX2, COX19-2, AT3G22490, CHX10, bHLH38, AT1G56060, CNBT1, ABCB24, SLAH1, VHA-A3, CHX4, AT3G43660,
AT2G30160, AT5G36290, MT2A, CNGC16, AT1G29020, AT1G14040, VAB1, CBL2, CNGC7, PHYB, AT5G19700, CHX24, AT1G57610, CNGC5, AT4G24330, CNGC1, ATECP31, CNGC3, CRY1, IRT1, GLR2.1, SHR, AT3G58730, CNGC10, AT1G25520,
ATGLR1.2, CAX4, AT2G04620, AT2G14520, iqd21, GLR2.8

GO term: monoatomic ion homeostasis
Any process involved in the maintenance of an internal steady state of monoatomic ions within an organism or cell. Monatomic ions (also called simple ions) are ions consisting of exactly one atom.
Identifier: GO:0050801
Parent terms: is a chemical homeostasis
Child terms with annotated genes: intracellular monoatomic ion homeostasis (210); monoatomic cation homeostasis (269); monoatomic anion homeostasis (3)
